microRNA set: myoblast fate determination (GO:0007518)
Species: Homo sapiens
Database: miEAA, GO Annotations indirect mature

microRNAs (43):
- hsa-miR-16-5p
- hsa-miR-744-3p
- hsa-miR-6832-5p
- hsa-miR-6131
- hsa-miR-1182
- hsa-miR-4451
- hsa-miR-192-5p
- hsa-miR-6848-3p
- hsa-miR-3529-5p
- hsa-miR-4774-5p
- hsa-miR-617
- hsa-miR-4524a-3p
- hsa-miR-3663-5p
- hsa-miR-29c-3p
- hsa-miR-373-5p
- hsa-miR-372-5p
- hsa-miR-7156-5p
- hsa-let-7b-5p
- hsa-miR-6127
- hsa-miR-6129
- hsa-miR-30a-5p
- hsa-miR-26b-5p
- hsa-miR-29b-3p
- hsa-miR-3663-3p
- hsa-miR-4650-3p
- hsa-miR-4781-3p
- hsa-miR-4423-5p
- hsa-miR-4524b-3p
- hsa-miR-6501-5p
- hsa-miR-6130
- hsa-miR-6843-3p
- hsa-miR-29a-3p
- hsa-miR-616-5p
- hsa-miR-499b-5p
- hsa-miR-371b-5p
- hsa-miR-371a-5p
- hsa-miR-545-3p
- hsa-miR-580-5p
- hsa-miR-4510
- hsa-miR-6133
- hsa-miR-6858-3p
- hsa-miR-379-5p
- hsa-miR-4490
